Transcription factor: NR1H2 (nuclear receptor subfamily 1 group H member 2)
Species: Homo sapiens
Database: ChEA3 tissue library, retina
Content: genes co-expressed with the factor in samples of this tissue

Co-expressed genes (300):
FKBP8 ZNF524 UBXN6 THAP7 TBC1D22A GET3 PFKL ALDOA KEAP1 MED16 CCDC106 AP2A1 SCYL1 ZBTB45 RNH1 FLYWCH1 GTF2F1 MAP2K2 SPHK2 SCAND1 RABAC1 FBXW5 MICOS13 COPE BTBD2
GAMT TOLLIP LENG1 POLR2E AIP PCYT2 SHARPIN CASKIN2 COMT FARSA PRDX5 MRPL34 CLPTM1 MRPL28 NDUFAF3 YIPF2 SGTA TIMM13 RAD23A MAP1S NDUFA11 CNP DGCR6L XAB2 MLST8
NDUFB7 GPR108 ARL2 ZNF358 IRF2BP1 PTPA BCAP31 MPV17L2 PEPD JOSD2 CHMP6 RANBP3 CMC4 XYLT2 NDUFA13 COPS7A DEXI SLC25A11 SLC25A6 RBM42 ASMTL ATP6V0D1 UBTD1 RFXANK RFX1
CC2D1A ZNF628 CCDC124 LYPLA2 RHBDD3 GPAA1 MIF SNX17 SELENOO CDIPT HEXIM2 B3GAT3 C19orf53 CPTP JMJD8 NDUFS8 TSR3 BSG EVI5L DNAJB12 BAD LAMTOR1 LMAN2 TMEM115 BLVRB
HSPBP1 WDR24 C19orf47 TMEM141 FBXW9 LAGE3 DEAF1 MGAT1 ZNF574 FAM174C ARHGEF18 UROS IDH3G ELOB SHISA4 AMPD2 PTGES2 TMEM184B WFS1 SCAMP3 FGFRL1 NUCB1 SNAPC2 EPHX1 ISOC2
JADE2 ZNF579 TEX264 RAB5C VEGFB TSEN34 RAB1B ANXA6 CDPF1 SCAMP4 PPP6R2 BCKDK MVB12A TRAPPC6A CHMP2A GPS1 MIEN1 TMEM143 ZNF653 R3HDM4 OGDH EIF3G ESS2 SLC39A3 GCAT
GIPC1 TMED1 SLC35E4 TFPT TMEM219 DEDD2 ZFPL1 MRPL41 POLR3H PIGQ NME3 TCF25 LRRC8A DDX49 AURKAIP1 POLRMT AK1 MCRIP2 NINJ1 SMPD1 ADRM1 ROMO1 TSPO CDK2AP2 TMEM161A
PGLS CORO1B RNASEK BABAM1 ATP5F1D RNF40 TSC22D4 SH3GL1 ZNF205 LRFN3 ZBTB47 STX5 CASTOR1 ACO2 FURIN FLYWCH2 TMEM187 BBLN TMUB1 TAB1 CD81 SOD1 TTC38 SART1 TMEM129
C19orf25 VPS51 UCK1 MYG1 GPR137 PHPT1 FKBP2 PEX11G METRNL ALG12 VPS18 STUB1 SPATA20 TM9SF1 AP1B1 ATG2A CREB3 PDK2 KLHL26 SLC35A4 LMF1 NDUFS7 AP2S1 MRPL54 RAB40C
SSNA1 AKR7A2 SNX21 NACC2 GALK1 CIC UBE2M AP2M1 LMF2 PSMC4 RALY LDHD SLC61A1 FIS1 PPDPF EHD3 MUL1 CLCN7 PNPLA6 NEURL2 TOM1 ABCB8 ARAF AGPAT2 PEMT
URGCP ASPSCR1 NAT14 PGAP6 ABCD1 CLPP LAMTOR4 AKT1S1 SLC27A4 TUFM DOLK PPP1R37 NDUFB10 FLOT2 TRMT112 TXN2 AC112497.1 VPS25 KIAA2013 DDA1 PIK3R2 CTSD BABAM2 RP11-343C2.11 NLRX1
USF2 PRKCSH RPL36 UNC93B1 CTDSP1 TRAF7 SIRT6 GORASP1 NUDT22 FBXL9P PEX16 FDX2 DGCR2 TECR NCOR2 CCDC22 SDF4 RAB11B CUTA ETV2 TBC1D9B PPP1R16A DNASE1L1 SMARCD2 ZNF784
